# ciliary body morphogenesis

Organism: Macaca mulatta
Source: Gene Ontology annotations
Aspect: biological process
Evidence codes: IEA electronic annotation

The process in which the ciliary body generated and organized. The ciliary body is the circumferential tissue inside the eye composed of the ciliary muscle and ciliary processes.

Genes annotated directly (1):
- FOXE3 (forkhead box E3): involved in, IEA

Identifier: GO:0061073
Parent terms: is a anatomical structure morphogenesis; part of camera-type eye morphogenesis
